# microvesicle (GO:1990742)

Organism: Homo sapiens
Source: miEAA, GO Annotations indirect mature

microRNAs (1):
hsa-miR-335-5p
